Organism: Mus musculus
Source: Enrichr library MGI Mammalian Phenotype 2017
Set type: genes associated with a phenotype

Genes (47):
Krt27, Hoxc13, Gsdma3, Hr, Foxq1, Otc, Stat5b, Zdhhc21, Brca1, Col17a1, Trpv3, Cbs, Tmem79, Edar, Nfkbiz, Zdhhc13, Cldn1, Edaradd, Scd1, Tal1, Ctnnb1, Lbr, Twist2, Lonrf3, Sox18,
Polr3f, Acer1, Dsg4, Foxn1, Eda, Def6, Soat1, Dsg3, Efemp1, Prss8, CTSV, C8ORF44-SGK3, Lpin1, Scg5, Rasal2, Pacsin3, Fgf5, Fras1, Porcn, Egfr, Pdcd2, Itpr3

Gene list: MP:0002073 abnormal hair growth
